GO term: phosphoribosyl-ATP diphosphatase activity
Species: Escherichia coli K-12
Database: Gene Ontology annotations
Description: Catalysis of the reaction: 1-(5-phospho-D-ribosyl)-ATP + H2O = 1-(5-phosphonatoribosyl)-5'-AMP + diphosphate + H+.
Identifier: GO:0004636
Synonyms: phosphoribosyl-ATP pyrophosphatase activity
Parent terms: is a pyrophosphatase activity
Aspect: molecular function
Evidence codes: IEA electronic annotation; IGI genetic interaction

Genes annotated directly (1):
- hisI (putative bifunctional phosphoribosyl-AMP cyclohydrolase/phosphoribosyl-ATP pyrophosphatase): enables, IGI with UniProtKB:P10367 PMID:7037745; IEA
